# RNA polymerase II transcription factor complex (GO:0090575)

Organism: Caenorhabditis elegans
Source: WormEnrichr library GO Cellular Component AutoRIF
Set type: genes linked to the term through PubMed papers that mention both

Genes (27):
cdk-9, dot-1.1, dpy-22, feh-1, hif-1, hmg-1.2, hsp-16.2, K07C5.2, let-19, mdt-15, mdt-28, nhr-49, pal-1, pha-4, pie-1, rbbp-5, rgr-1, ruvb-2, sbp-1, ser-2, ser-5, set-1, set-6, spt-4, spt-5,
wdr-5.1, zfp-1
